# filamin binding

Organism: Caenorhabditis elegans
Source: Gene Ontology annotations
Aspect: molecular function
Evidence codes: IPI physical interaction

Binding to a filamin, any member of a family of high molecular mass cytoskeletal proteins that crosslink actin filaments to form networks and stress fibers. Filamins contain an amino-terminal alpha-actinin-like actin binding domain, which is followed by a rod-domain composed of 4 to 24 100-residue repetitive segments including a carboxy-terminal dimerization domain.

Genes annotated directly (1):
- unc-33 (Amidohydrolase-related domain-containing protein;Protein unc-33): enables, IPI with fln-1 PMID:25358863

Identifier: GO:0031005
Synonyms: filamin C binding; filamin-B binding
Parent terms: is a cytoskeletal protein binding
